Regulation of Adenylate Cyclase Activity (GO:0045761)
Homo sapiens, Enrichr library GO Biological Process 2026

Set type: genes annotated to a Gene Ontology biological process
Resource: http://www.geneontology.org/

Genes (15):
AKAP5, CACNA1C, CACNA1D, CCR2, DRD5, EDNRB, GABBR2, GALR1, GNAI2, GNAI3, GRM2, GRM3, LTB4R2, ORAI1, STIM1
